# regulation of exocytosis (GO:0017157)

Organism: Danio rerio
Source: FishEnrichr library GO Biological Process 2018
Set type: genes annotated to a Gene Ontology biological process

Genes (22):
rab8b, zgc:162239, rab3da, cplane2, llgl1, rab27b, rab3b, stxbp5a, rab10, stxbp5b, septin4a, rab3aa, septin5b, llgl2, rab8a, septin5a, rab3ab, rab27a, stxbp5l, rab3c, rab15, rab3db
